# brachydactyly type A2

Organism: Caenorhabditis elegans
Source: Alliance of Genome Resources disease annotations
Evidence codes: IEA electronic annotation

A brachydactyly characterized by autosomal dominant inheritance of malformations of the middle phalanx of the index finger and anomalies of the second toe that has material basis in heterozygous mutation in the BMPR1B gene on chromosome 4q or in the GDF5 gene on chromosome 20q11 or heterozygous duplication in a regulatory element of BMP2 on chromosome 20p12.

Associated genes (3):
- cdk-7 (Cyclin-dependent kinase 7): implicated via orthology, IEA based on KIN28 (Sce)
- dbl-1 (Protein dbl-1): implicated via orthology, IEA based on BMP2 (Hsa)
- sma-6 (Serine/threonine-protein kinase receptor sma-6): implicated via orthology, IEA based on BMPR1B (Hsa)

Identifier: DOID:0110965
Synonyms: BDA2; brachymesophalangy 2; brachymesophalangy II; Mohr-Wriedt type brachydactyly
Parent terms: is a brachydactyly; is a autosomal dominant disease
